Organism: Candida tropicalis MYA-3404
Source: Gene Ontology annotations
Aspect: molecular function
Evidence codes: IEA electronic annotation

Genes annotated directly (1):
- CAN1 (Can1p): enables, IEA

GO term: L-lysine transmembrane transporter activity
Enables the transfer of L-lysine from one side of a membrane to the other. L-lysine is 2,6-diaminohexanoic acid.
Identifier: GO:0015189
Parent terms: is a basic amino acid transmembrane transporter activity; is a L-amino acid transmembrane transporter activity
